Organism: Homo sapiens
Source: Harmonizome dataset HuGE Navigator Gene-Phenotype Associations
Set type: phenotype
Association: gene-phenotype associations by automated GWAS curation
Measurement: genetic association by text-mining

Genes (19):
CCND1, CDKN2A, CYP1A1, CYP2E1, ERCC2, FAS, FASLG, GALNT13, GSTM1, GSTM3, GSTP1, GSTT1, MT-TL2, NAT1, NAT2, OGG1, PTGS2, TP53, XRCC1

Gene list: Leukoplakia, Oral
